GO term: ribonuclease P complex
Species: Danio rerio
Database: Gene Ontology annotations
Description: A ribonucleoprotein complex that catalyzes cleavage of the leader sequence of precursor tRNAs (pre-tRNAs), generating the mature 5' end of tRNAs.
Identifier: GO:0030677
Synonyms: RNase P complex
Parent terms: is a endoribonuclease complex; is a ribonucleoprotein complex
Child terms with annotated genes: mitochondrial ribonuclease P complex (1); multimeric ribonuclease P complex (3)
Aspect: cellular component
Evidence codes: IEA electronic annotation

Genes annotated directly (2):
- pop5 (POP5 homolog, ribonuclease P/MRP subunit): part of, IEA
- rpp14 (ribonuclease P/MRP 14 subunit): part of, IEA

Further genes annotated to more specific terms (3):
- pop1 (POP1 homolog, ribonuclease P/MRP subunit)
- prorp (protein only RNase P catalytic subunit)
- rpp38 (ribonuclease P/MRP 38 subunit)
